# FBXW7 Mutants and NOTCH1 in Cancer

Organism: Homo sapiens
Source: Harmonizome dataset Reactome Pathways 2014
Set type: pathway

Genes (72):
- ADAM10 (ADAM metallopeptidase domain 10)
- ADAM17 (ADAM metallopeptidase domain 17)
- APH1A (aph-1A gamma-secretase subunit)
- APH1B (aph-1B gamma-secretase subunit)
- ARRB1 (arrestin beta 1)
- ARRB2 (arrestin beta 2)
- CCNC (cyclin C)
- CDK8 (cyclin dependent kinase 8)
- CNTN1 (contactin 1)
- CREBBP (CREB binding lysine acetyltransferase)
- CUL1 (cullin 1)
- DLK1 (delta like non-canonical Notch ligand 1)
- DLL1 (delta like canonical Notch ligand 1)
- DLL4 (delta like canonical Notch ligand 4)
- DNER (delta/notch like EGF repeat containing)
- DTX1 (deltex E3 ubiquitin ligase 1)
- DTX2 (deltex E3 ubiquitin ligase 2)
- DTX4 (deltex E3 ubiquitin ligase 4)
- EP300 (EP300 lysine acetyltransferase)
- FBXW7 (F-box and WD repeat domain containing 7)
- HDAC1 (histone deacetylase 1)
- HDAC10 (histone deacetylase 10)
- HDAC11 (histone deacetylase 11)
- HDAC2 (histone deacetylase 2)
- HDAC3 (histone deacetylase 3)
- HDAC4 (histone deacetylase 4)
- HDAC5 (histone deacetylase 5)
- HDAC6 (histone deacetylase 6)
- HDAC7 (histone deacetylase 7)
- HDAC8 (histone deacetylase 8)
- HDAC9 (histone deacetylase 9)
- HES1 (hes family bHLH transcription factor 1)
- HES5 (hes family bHLH transcription factor 5)
- HEY1 (hes related family bHLH transcription factor with YRPW motif 1)
- HEY2 (hes related family bHLH transcription factor with YRPW motif 2)
- HEYL (hes related family bHLH transcription factor with YRPW motif like)
- HIF1A (hypoxia inducible factor 1 subunit alpha)
- ITCH (itchy E3 ubiquitin protein ligase)
- JAG1 (jagged canonical Notch ligand 1)
- JAG2 (jagged canonical Notch ligand 2)
- KAT2A (lysine acetyltransferase 2A)
- KAT2B (lysine acetyltransferase 2B)
- MAML1 (mastermind like transcriptional coactivator 1)
- MAML2 (mastermind like transcriptional coactivator 2)
- MAML3 (mastermind like transcriptional coactivator 3)
- MAMLD1 (mastermind like domain containing 1)
- MIB1 (MIB E3 ubiquitin protein ligase 1)
- MIB2 (MIB E3 ubiquitin protein ligase 2)
- MYC (MYC proto-oncogene, bHLH transcription factor)
- NCOR1 (nuclear receptor corepressor 1)
- NCOR2 (nuclear receptor corepressor 2)
- NCSTN (nicastrin)
- NEURL1 (neuralized E3 ubiquitin protein ligase 1)
- NEURL1B (neuralized E3 ubiquitin protein ligase 1B)
- NOTCH1 (notch receptor 1)
- NUMB (NUMB endocytic adaptor protein)
- PSEN2 (presenilin 2)
- PSENEN (presenilin enhancer, gamma-secretase subunit)
- RBPJ (recombination signal binding protein for immunoglobulin kappa J region)
- RBX1 (ring-box 1)
- RPS27A (ribosomal protein S27a)
- SKP1 (S-phase kinase associated protein 1)
- SNW1 (SNW domain containing 1)
- TBL1X (transducin beta like 1 X-linked)
- TBL1XR1 (TBL1X/Y related 1)
- TLE1 (TLE family member 1, transcriptional corepressor)
- TLE2 (TLE family member 2, transcriptional corepressor)
- TLE3 (TLE family member 3, transcriptional corepressor)
- TLE4 (TLE family member 4, transcriptional corepressor)
- UBA52 (ubiquitin A-52 residue ribosomal protein fusion product 1)
- UBB (ubiquitin B)
- UBC (ubiquitin C)

Link: http://www.reactome.org/PathwayBrowser/#/R-HSA-2644605
